Organism: Homo sapiens
Source: MSigDB 2026.2.Hs, Human Phenotype Ontology

Members (15):
CA5A UPB1 BCKDHA HGD NDUFB10 ECHS1 HMGCS2 ALDH6A1 MMAA GRHPR OXCT1 AGXT ACADM ALDH5A1 FBXL4

Set: HP_ELEVATED_URINARY_MONOCARBOXYLIC_ACID_LEVEL
Elevated urinary monocarboxylic acid level. Abnormally increased amount of a monocarboxylic acid in the urine. Monocarboxylic acids are molecules with one COOH functional group. []
Exact source: HP:0033303
